Organism: Homo sapiens
Source: TFLink, small- and large-scale evidence (part 2 of 3)

Targets, continued:
GPC3, GPC6, GPCPD1, GPD1, GPD1L, GPD2, GPHN, GPHRA, GPHRB, GPI, GPKOW, GPLD1, GPN1, GPN2, GPN3, GPNMB, GPR108, GPR137, GPR146, GPR153, GPR158, GPR160, GPR162, GPR17, GPR176,
GPR180, GPR183, GPR19, GPR21, GPR3, GPR35, GPR37L1, GPR39, GPR62, GPR85, GPRC5B, GPRC5C, GPRIN1, GPSM1, GPSM3, GPT, GPT2, GPX4, GPX7, GRAMD1A, GRAMD1C, GRB10, GRB2, GRB7, GREB1,
GREB1L, GREP1, GRHL1, GRHL3, GRHPR, GRIFIN, GRIK4, GRIN2C, GRIN2D, GRIN3B, GRINA, GRIP2, GRIPAP1, GRK1, GRK2, GRK4, GRK5, GRM1, GRM2, GRM8, GRN, GRPEL1, GRPEL2, GRSF1, GRWD1,
GSC2, GSDMA, GSE1, GSK3A, GSK3B, GSPT1, GSR, GSS, GSTA4, GSTCD, GSTM2, GSTM4, GSTP1, GSTZ1, GTF2A1, GTF2A2, GTF2B, GTF2E1, GTF2E2, GTF2F1, GTF2F2, GTF2H1, GTF2H2C, GTF2H3, GTF2H4,
GTF2H5, GTF2I, GTF2IRD1, GTF3A, GTF3C1, GTF3C2, GTF3C3, GTF3C4, GTF3C5, GTF3C6, GTPBP1, GTPBP2, GTPBP3, GTPBP4, GTPBP6, GTPBP8, GTSE1, GTSF1, GTSF1L, GUCA2A, GUCA2B, GUCD1, GUF1, GUK1, GULP1,
GUSB, GVQW3, GXYLT1, GXYLT2, GYPE, GYS1, GZF1, H1-0, H1-10, H1-2, H1-3, H1-4, H1-5, H2AC11, H2AC12, H2AC14, H2AC18, H2AC20, H2AC21, H2AC25, H2AC4, H2AC6, H2AC7, H2AJ, H2AX,
H2AZ1, H2AZ2, H2BC11, H2BC12, H2BC13, H2BC14, H2BC15, H2BC17, H2BC18, H2BC21, H2BC26, H2BC3, H2BC4, H2BC5, H2BC9, H3-3A, H3C1, H3C15, H4C1, H6PD, HAAO, HACD1, HACD2, HACD3, HACE1,
HACL1, HACL2, HADH, HADHA, HAGH, HAGHL, HAMP, HAND1, HAO2, HAPLN3, HAPSTR1, HARBI1, HARS2, HASPIN, HAUS1, HAUS2, HAUS3, HAUS4, HAUS5, HAUS6, HAUS8, HAX1, HBA1, HBEGF, HBM,
HBP1, HBQ1, HBS1L, HBZ, HCFC1, HCFC1R1, HCFC2, HCN2, HCN3, HCST, HDAC1, HDAC11, HDAC2, HDAC3, HDAC4, HDAC5, HDAC6, HDAC7, HDC, HDDC2, HDDC3, HDGF, HDGFL2, HDHD2, HDHD3,
HDIP1, HDLBP, HEATR1, HEATR3, HEATR5A, HEATR6, HECA, HECTD1, HECTD3, HECTD4, HELB, HELQ, HELZ, HEMGN, HEMK1, HEMK2, HEPACAM, HEPH, HERC1, HERC3, HERC4, HERC5, HERPUD1, HERPUD2, HES1,
HES2, HES3, HES4, HES6, HES7, HEXA, HEXIM1, HEY1, HEY2, HEYL, HFE, HFM1, HGFAC, HGH1, HGSNAT, HHEX, HHLA1, HIBADH, HIBCH, HIC1, HID1, HIF1A, HIGD1A, HIGD1C, HIGD2A,
HIGD2B, HIKESHI, HILPDA, HINFP, HINT3, HIP1, HIPK1, HIPK2, HIRA, HIRIP3, HIVEP1, HJURP, HJV, HK1, HKDC1, HLA-DMA, HLCS, HLF, HLTF, HM13, HMBOX1, HMBS, HMCES, HMCN1, HMG20B,
HMGA1, HMGA2, HMGB1, HMGB2, HMGCL, HMGCS1, HMGN1, HMGN2, HMGN3, HMGN4, HMGN5, HMGXB3, HMGXB4, HMMR, HMOX2, HMX2, HMX3, HNF1A, HNF4A, HNF4G, HNRNPA0, HNRNPA1, HNRNPA2B1, HNRNPA3, HNRNPAB,
HNRNPC, HNRNPD, HNRNPDL, HNRNPF, HNRNPH1, HNRNPH2, HNRNPH3, HNRNPK, HNRNPL, HNRNPLL, HNRNPM, HNRNPR, HNRNPU, HNRNPUL1, HNRNPUL2, HNRNPUL2-BSCL2, HOMER1, HOMER2, HOMEZ, HOOK1, HOOK2, HOOK3, HOXA4, HOXA5, HOXA6,
HOXB2, HOXB4, HOXB5, HOXB9, HOXC10, HOXC13, HOXD10, HOXD11, HOXD12, HOXD3, HP1BP3, HPCAL1, HPCAL4, HPF1, HPN, HPRT1, HPS1, HPS3, HPS4, HPS5, HPS6, HPX, HRAS, HRC, HRH2,
HRH3, HROB, HS1BP3, HS2ST1, HS3ST3B1, HS3ST5, HS6ST1, HSCB, HSD11B1L, HSD11B2, HSD17B10, HSD17B11, HSD17B14, HSD17B6, HSD17B8, HSD3B7, HSDL1, HSDL2, HSF1, HSF2BP, HSF4, HSH2D, HSP90AA1, HSP90AB1, HSP90B1,
HSPA13, HSPA14, HSPA1A, HSPA1B, HSPA1L, HSPA4, HSPA4L, HSPA5, HSPA6, HSPA8, HSPA9, HSPB1, HSPB2, HSPB2-C11orf52, HSPB6, HSPB9, HSPBAP1, HSPBP1, HSPD1, HSPE1, HSPE1-MOB4, HSPG2, HTATIP2, HTATSF1, HTD2,
HTR1E, HTR3A, HTR5A, HTR6, HTR7, HTRA2, HTT, HUNK, HUS1, HUWE1, HYAL2, HYAL3, HYCC1, HYCC2, HYKK, HYLS1, HYOU1, IARS1, IBA57, IBTK, ICA1, ICAM1, ICAM2, ICAM4, ICAM5,
ICE1, ICE2, ICMT, ID1, ID2, ID3, IDE, IDH1, IDH2, IDH3A, IDH3B, IDH3G, IDI1, IDNK, IDUA, IER2, IER3, IER3IP1, IER5, IER5L, IFFO2, IFI27L1, IFI30, IFI35, IFI6,
IFIH1, IFITM10, IFITM2, IFNAR1, IFNGR1, IFNGR2, IFRD2, IFT122, IFT140, IFT172, IFT20, IFT25, IFT27, IFT38, IFT52, IFT54, IFT56, IFT70A, IFT70B, IFTAP, IGBP1, IGDCC4, IGF1R, IGF2BP1, IGF2BP2,
IGF2BP3, IGF2R, IGFBP1, IGFBP3, IGFBP4, IGFBP6, IGFL4, IGHE, IGHMBP2, IGHV1OR21-1, IGKV6D-41, IGLC7, IGLV1-36, IGLV1-40, IGLV1-47, IGLV1-51, IGLV11-55, IGLV3-10, IGLV3-12, IGLV3-19, IGLV3-21, IGLV3-22, IGLV3-27, IGLV4-69, IGLV6-57,
IGLV9-49, IGSF1, IGSF23, IGSF3, IGSF9, IKBIP, IKBKB, IKBKG, IKZF1, IKZF3, IKZF4, IKZF5, IL10RA, IL10RB, IL12A, IL12B, IL12RB1, IL13RA1, IL16, IL17C, IL17RA, IL17RB, IL17RC, IL1R1, IL1RAP,
IL20, IL20RB, IL23A, IL24, IL2RB, IL32, IL36RN, IL40, IL4I1, IL4R, IL5, IL5RA, IL6R, IL6ST, ILF2, ILF3, ILK, ILKAP, ILRUN, IMMP2L, IMMT, IMP4, IMPA2, IMPDH1, IMPDH2,
INAFM1, INAFM2, INCA1, INF2, ING1, ING2, ING3, ING4, ING5, INHA, INHBC, INIP, INKA1, INKA2, INO80, INO80B, INO80B-WBP1, INO80C, INO80D, INPP5A, INPP5B, INPP5D, INPP5E, INPP5F, INPP5K,
INPPL1, INSIG1, INSIG2, INSR, INSRR, INSYN1, INTS1, INTS10, INTS11, INTS12, INTS14, INTS15, INTS2, INTS3, INTS4, INTS5, INTS6, INTS6L, INTS7, INTS9, INVS, IP6K1, IPMK, IPO11, IPO13,
IPO4, IPO7, IPO8, IPO9, IPPK, IQANK1, IQCC, IQCE, IQCH, IQCN, IQGAP2, IQGAP3, IQSEC1, IRAK1BP1, IRAK2, IRAK4, IRF1, IRF2, IRF2BP1, IRF2BP2, IRF2BPL, IRF3, IRF6, IRF7, IRF9,
IRGM, IRGQ, IRS1, IRS2, IRX3, IRX5, ISCA2, ISCU, ISG15, ISG20L2, ISL2, ISLR, ISLR2, ISM1, ISOC1, ISOC2, IST1, ISY1, ISYNA1, ITFG1, ITGA2B, ITGA3, ITGA7, ITGA9, ITGAV,
ITGAX, ITGB1, ITGB1BP1, ITGB2, ITGB3, ITGB4, ITGB5, ITGB7, ITGB8, ITIH1, ITM2A, ITM2B, ITPA, ITPKA, ITPKC, ITPR1, ITPR2, ITPRIP, ITPRIPL2, ITSN1, ITSN2, IVNS1ABP, IWS1, IZUMO1, IZUMO2,
IZUMO4, JADE1, JADE2, JAG1, JAG2, JAGN1, JAK1, JAK2, JARID2, JDP2, JKAMP, JMJD1C, JMJD4, JMJD6, JMJD8, JMY, JOSD1, JOSD2, JPH2, JPT1, JPT2, JRK, JSRP1, JTB, JUN,
JUNB, JUND, JUP, KANK1, KANK2, KANK3, KANSL1, KANSL1L, KANSL2, KANSL3, KANTR, KARS1, KASH5, KAT14, KAT2A, KAT2B, KAT5, KAT6A, KAT6B, KAT7, KAT8, KATNA1, KATNAL1, KATNAL2, KATNB1,
KATNBL1, KATNIP, KAZALD1, KBTBD2, KBTBD3, KBTBD4, KBTBD6, KBTBD7, KCNA7, KCNAB3, KCNB1, KCNC3, KCNC4, KCND1, KCND3, KCNH1, KCNH2, KCNH4, KCNJ10, KCNJ11, KCNJ4, KCNJ6, KCNK1, KCNK10, KCNK12,
KCNK17, KCNK5, KCNMB3, KCNN1, KCNN4, KCNQ2, KCNQ4, KCNT1, KCP, KCTD10, KCTD11, KCTD14, KCTD15, KCTD16, KCTD18, KCTD19, KCTD20, KCTD21, KCTD3, KCTD5, KCTD6, KCTD7, KCTD9, KDELR1, KDELR2,
KDELR3, KDF1, KDM1A, KDM1B, KDM2A, KDM2B, KDM3A, KDM3B, KDM4A, KDM4B, KDM4D, KDM5A, KDM5B, KDM5C, KDM6A, KDM6B, KDM7A, KDM8, KDSR, KEAP1, KGD4, KHDC1, KHDC4, KHDRBS1, KHDRBS3,
KHK, KHNYN, KHSRP, KIAA0040, KIAA0232, KIAA0319, KIAA0319L, KIAA0513, KIAA0586, KIAA0753, KIAA0825, KIAA0930, KIAA1143, KIAA1191, KIAA1328, KIAA1549, KIAA1549L, KIAA1586, KIAA1614, KIAA1671, KIAA1958, KIAA2013, KICS2, KIDINS220, KIF11,
KIF13A, KIF14, KIF15, KIF16B, KIF17, KIF18A, KIF18B, KIF1B, KIF1C, KIF20B, KIF21A, KIF22, KIF23, KIF26A, KIF27, KIF2A, KIF2C, KIF3A, KIF3B, KIF3C, KIF4A, KIF5A, KIF5B, KIF5C, KIF6,
KIF9, KIFAP3, KIFBP, KIFC1, KIFC2, KIN, KISS1R, KIZ, KLC1, KLC2, KLC4, KLF1, KLF10, KLF11, KLF13, KLF16, KLF2, KLF3, KLF6, KLF7, KLHDC10, KLHDC3, KLHDC4, KLHDC8B, KLHDC9,
KLHL11, KLHL17, KLHL18, KLHL20, KLHL22, KLHL23, KLHL24, KLHL26, KLHL27, KLHL29, KLHL32, KLHL35, KLHL36, KLHL7, KLHL9, KLK10, KLK13, KLK2, KLK8, KLLN, KLRG1, KLRK1, KMT2A, KMT2B, KMT2C,
KMT2D, KMT2E, KMT5A, KMT5B, KMT5C, KNCN, KNDC1, KNL1, KNOP1, KNSTRN, KNTC1, KPNA1, KPNA3, KPNA4, KPNA5, KPNA6, KPNA7, KPNB1, KPTN, KRABD2, KRABD3, KRAS, KRCC1, KREMEN2, KRI1,
KRIT1, KRR1, KRT13, KRT15, KRT16, KRT18, KRT19, KRT3, KRT7, KRT77, KRT79, KRT8, KRT80, KRT86, KRTAP10-6, KRTAP2-3, KRTAP2-4, KRTAP4-2, KRTAP5-5, KRTCAP2, KRTDAP, KSR1, KTI12, KXD1, KYAT1,
KYAT3, L2HGDH, LACTB, LACTB2, LAGE3, LAMA5, LAMB1, LAMB2, LAMC3, LAMP1, LAMP2, LAMTOR1, LAMTOR2, LAMTOR3, LAMTOR4, LAMTOR5, LANCL1, LANCL2, LAPTM4A, LARP1B, LARP6, LARP7, LARS1, LARS2, LAS1L,
LASP1, LASP1NB, LATS1, LATS2, LBH, LBHD1, LBHD2, LBP, LBX2, LCA5, LCA5L, LCAT, LCK, LCLAT1, LCMT2, LCN12, LCN2, LCN8, LCNL1, LCOR, LCORL, LCP1, LCTL, LDAF1, LDAH,
LDB1, LDHA, LDHD, LDLR, LDLRAD1, LDLRAD3, LDLRAD4, LDLRAP1, LEAP2, LEFTY1, LEKR1, LEMD2, LEMD3, LENG1, LENG8, LEO1, LEPR, LEPROT, LETM1, LETMD1, LFNG, LGALS1, LGALS12, LGALS3BP, LGALS4,
LGALS9, LGI4, LGMN, LGR4, LGR6, LHB, LHFPL5, LHPP, LHX4, LHX5, LIAS, LIAT1, LIG1, LIG3, LIG4, LILRA2, LILRB1, LILRB3, LILRB4, LIMA1, LIMCH1, LIMD1, LIME1, LIMK2, LIMS1,
LIN28A, LIN28B, LIN37, LIN52, LIN54, LIN7B, LIN7C, LIN9, LINC02914, LINC03040, LINGO1, LINS1, LIPC, LIPE, LIPT1, LIPT2, LITAFD, LIX1L, LLGL1, LLGL2, LMAN2, LMBR1, LMBR1L, LMBRD1, LMBRD2,
LMF2, LMLN, LMNA, LMNB1, LMNTD2, LMO2, LMO4, LMTK1, LMTK2, LMTK3, LNP1, LNPEP, LNPK, LNX2, LOC102723971, LOC112694756, LOC440313, LOC441493, LOC645967, LOC730098, LONP1, LONP2, LOXHD1, LOXL3, LOXL4,
LPCAT1, LPCAT2, LPCAT3, LPCAT4, LPGAT1, LPIN1, LPIN2, LPIN3, LPXN, LRAT, LRATD2, LRBA, LRCH3, LRCH4, LRFN2, LRFN4, LRIF1, LRIG2, LRIG3, LRMDA, LRP1, LRP10, LRP11, LRP12, LRP2BP,
LRP3, LRP5L, LRP6, LRP8, LRPAP1, LRPPRC, LRR1, LRRC1, LRRC14, LRRC14B, LRRC20, LRRC23, LRRC24, LRRC25, LRRC27, LRRC36, LRRC37A3, LRRC37B, LRRC40, LRRC41, LRRC42, LRRC45, LRRC46, LRRC47, LRRC56,
LRRC57, LRRC58, LRRC59, LRRC63, LRRC7, LRRC71, LRRC74B, LRRC75B, LRRC8A, LRRC8B, LRRC8C, LRRC8D, LRRC8E, LRRCC1, LRRFIP2, LRRIQ3, LRRK1, LRRTM3, LRSAM1, LRTOMT, LRWD1, LSG1, LSM1, LSM10, LSM11,
LSM14A, LSM14B, LSM2, LSM3, LSM4, LSM5, LSM6, LSM7, LSM8, LSP1, LSR, LSS, LST1, LTA4H, LTAP1, LTBP1, LTBP2, LTBP3, LTBP4, LTBR, LTK, LTN1, LTO1, LTV1, LUC7L,
LUC7L2, LUC7L3, LURAP1, LURAP1L, LUZP1, LY6D, LY6E, LY6G5C, LY6G6C, LYAR, LYL1, LYN, LYNX1-SLURP2, LYPD5, LYPLA1, LYPLA2, LYPLAL1, LYRM1, LYRM2, LYRM4, LYRM9, LYSET, LYSMD1, LYSMD2, LYSMD3,
LYST, LZIC, LZTR1, LZTS2, LZTS3, M6PR, MACC1, MACF1, MACIR, MACO1, MACROD1, MACROH2A1, MAD1L1, MAD2L1, MAD2L1BP, MAD2L2, MADCAM1, MADD, MAEA, MAF, MAF1, MAFA, MAFB, MAFF, MAFG,
MAFK, MAG, MAGEA1, MAGEA12, MAGEB1, MAGEF1, MAGEH1, MAGI1, MAGI3, MAGOH, MAGOHB, MAIP1, MAJIN, MAK16, MALSU1, MALT1, MAMDC4, MAML1, MAML2, MAML3, MAMSTR, MAN1A1, MAN1A2, MAN1B1, MAN1C1,
MAN2A1, MAN2A2, MAN2B2, MAN2C1, MANBA, MANBAL, MANEA, MANEAL, MANF, MAOA, MAP1A, MAP1LC3B, MAP1S, MAP2, MAP2K1, MAP2K2, MAP2K3, MAP2K5, MAP2K6, MAP2K7, MAP3K10, MAP3K11, MAP3K12, MAP3K13, MAP3K14,
MAP3K20, MAP3K3, MAP3K4, MAP3K5, MAP3K6, MAP3K7, MAP3K8, MAP3K9, MAP4, MAP4K1, MAP4K3, MAP6D1, MAP7D1, MAPDA, MAPK1, MAPK12, MAPK13, MAPK14, MAPK1IP1L, MAPK3, MAPK6, MAPK8, MAPK8IP2, MAPK8IP3, MAPK9,
MAPKAP1, MAPKAPK3, MAPKAPK5, MAPKBP1, MAPRE1, MAPRE3, MAPT, MARCHF10, MARCHF2, MARCHF3, MARCHF4, MARCHF5, MARCHF6, MARCHF7, MARCHF8, MARCHF9, MARCKSL1, MARF1, MARK2, MARK3, MARK4, MARS2, MARVELD2, MARVELD3, MASP2,
MAST1, MAST3, MAST4, MASTL, MAT2A, MATCAP1, MATCAP2, MATN3, MATR3, MAU2, MAVS, MAX, MAZ, MB, MBD1, MBD2, MBD3, MBD3L1, MBD4, MBD5, MBD6, MBIP, MBL2, MBLAC1, MBLAC2,
MBNL1, MBOAT1, MBOAT7, MBTD1, MBTPS1, MBTPS2, MC1R, MC3R, MC5R, MCAM, MCAT, MCCC1, MCCC2, MCEE, MCF2L, MCF2L2, MCFD2, MCIDAS, MCL1, MCM10, MCM2, MCM3, MCM3AP, MCM4, MCM5,
MCM6, MCM7, MCM8, MCM9, MCMBP, MCOLN1, MCPH1, MCRIP1, MCRIP2, MCRS1, MCU, MCUB, MCUR1, MDC1, MDH1, MDH1B, MDH2, MDK, MDM2, MDM4, MDN1, MDP1, ME1, ME2, ME3,
MEA1, MEAF6, MECOM, MECR, MED1, MED10, MED11, MED12L, MED13, MED13L, MED14, MED15, MED16, MED17, MED18, MED19, MED20, MED21, MED22, MED23, MED24, MED25, MED27, MED28, MED29,
MED31, MED4, MED6, MED8, MED9, MEF2A, MEF2B, MEF2D, MEGF8, MEGF9, MEIG1, MEIOB, MEIS1, MEIS2, MELK, MELTF, MEMO1, MEN1, MEPCE, MERTK, MESD, MEST, MET, METAP1, METAP1D,
METAP2, METRN, METRNL, METTL1, METTL13, METTL14, METTL15, METTL18, METTL21A, METTL22, METTL23, METTL25, METTL25B, METTL26, METTL2A, METTL2B, METTL3, METTL4, METTL5, METTL8, METTL9, MEX3A, MEX3B, MEX3C, MEX3D,
MFAP3, MFAP3L, MFAP4, MFF, MFGE8, MFN1, MFN2, MFNG, MFRP, MFSD1, MFSD11, MFSD12, MFSD2B, MFSD6, MGA, MGAT1, MGAT2, MGAT3, MGAT4B, MGAT5, MGAT5B, MGLL, MGME1, MGRN1, MGST1,
MGST2, MGST3, MIA2, MIA3, MIB1, MIB2, MICAL1, MICAL2, MICAL3, MICALL1, MICALL2, MICB, MICOS10, MICOS10-NBL1, MICOS13, MICU2, MICU3, MID1IP1, MIDEAS, MIDN, MIEF1, MIEF2, MIEN1, MIER1, MIER2,
MIF, MIF4GD, MIGA1, MIGA2, MIIP, MIMS1, MINDY1, MINDY2, MINDY3, MINDY4, MINK1, MINPP1, MIOS, MIP, MIPEP, MIPOL1, MIR1915HG, MIS18A, MIS18BP1, MISFA, MISO1, MISP3, MITD1, MITF, MIX23,
MIXL1, MKKS, MKLN1, MKNK1, MKNK2, MKRN1, MKRN2, MKRN3, MKS1, MLC1, MLEC, MLF1, MLF2, MLH1, MLH3, MLIP, MLKL, MLLT1, MLLT10, MLLT6, MLNR, MLST8, MLX, MLXIP, MLXIPL,
MLYCD, MMACHC, MMADHC, MMEL1, MMP11, MMP15, MMP16, MMP19, MMP24OS, MMP9, MMRN2, MMS19, MMS22L, MMUT, MNAT1, MND1, MNS1, MNT, MNX1, MOAP1, MOB1B, MOB3A, MOB3B, MOB3C, MOB4,
MOCOS, MOCS3, MOGAT3, MOGS, MOK, MON1A, MON1B, MON2, MORC1, MORC2, MORC3, MORF4L1, MORN1, MORN2, MORN3, MORN4, MORN5, MOSPD2, MOSPD3, MOV10L1, MPC1, MPC2, MPDU1, MPDZ, MPG,
MPHOSPH10, MPHOSPH6, MPHOSPH9, MPI, MPIG6B, MPLKIP, MPND, MPP3, MPRIP, MPST, MPV17, MPV17L2, MPZ, MRAP2, MRE11, MRFAP1, MRFAP1L1, MRGBP, MRGPRG, MRI1, MRM1, MRM2, MRM3, MRNIP, MROH1,
MROH5, MROH8, MRPL10, MRPL11, MRPL12, MRPL13, MRPL14, MRPL15, MRPL16, MRPL17, MRPL18, MRPL19, MRPL2, MRPL20, MRPL21, MRPL22, MRPL27, MRPL28, MRPL3, MRPL30, MRPL32, MRPL33, MRPL34, MRPL35, MRPL36,
MRPL38, MRPL39, MRPL4, MRPL40, MRPL43, MRPL44, MRPL45, MRPL46, MRPL47, MRPL49, MRPL50, MRPL52, MRPL54, MRPL55, MRPL57, MRPL58, MRPL9, MRPS10, MRPS11, MRPS12, MRPS14, MRPS15, MRPS16, MRPS17, MRPS18A,
MRPS18B, MRPS18C, MRPS2, MRPS21, MRPS23, MRPS25, MRPS26, MRPS27, MRPS28, MRPS31, MRPS33, MRPS34, MRPS35, MRPS5, MRPS6, MRPS7, MRPS9, MRRF, MRS2, MRTFA, MRTFB, MRTO4, MS4A15, MS4A3, MSANTD2,
MSANTD3, MSH2, MSH3, MSH5, MSI2, MSL1, MSL2, MSL3, MSLNL, MSMB, MSMO1, MSMP, MSRA, MSRB1, MSRB2, MST1, MST1R, MSTO1, MSX1, MSX2, MT1X, MT2A, MTA1, MTA2, MTA3,
MTBP, MTCH1, MTCH2, MTCL1, MTCL2, MTDH, MTERF1, MTERF2, MTERF3, MTERF4, MTF1, MTF2, MTFP1, MTFR1, MTFR2, MTG1, MTG2, MTHFD1L, MTHFD2, MTHFD2L, MTHFR, MTHFS, MTHFSD, MTIF2, MTIF3,
MTLN, MTM1, MTMR10, MTMR12, MTMR14, MTMR4, MTMR9, MTNAP1, MTOR, MTPAP, MTPN, MTR, MTRES1, MTREX, MTRF1, MTRF1L, MTRFR, MTRNR2L8, MTRR, MTSS1, MTSS2, MTTP, MTURN, MTX1, MTX2,
MUC1, MUC12, MUC17, MUCL3, MUL1, MUS81, MUTYH, MVB12A, MVB12B, MVD, MVK, MX2, MXD1, MXD3, MXD4, MXI1, MXRA7, MYADM, MYB, MYBBP1A, MYBL2, MYBPC2, MYBPHL, MYC, MYCBP2,
MYCL, MYCN, MYD88, MYDGF, MYEOV, MYH10, MYH7, MYH9, MYL11, MYL12A, MYL12B, MYL4, MYL5, MYL6, MYL6B, MYLIP, MYNN, MYO10, MYO15A, MYO15B, MYO18A, MYO18B, MYO19, MYO1A, MYO1B,
MYO1C, MYO1D, MYO1F, MYO6, MYO7A, MYO9B, MYOF, MYOM1, MYOM3, MYORG, MYOZ3, MYPOP, MYRF, MYSM1, MYT1, MZF1, MZT1, MZT2A, MZT2B, N4BP2, N4BP2L1, N4BP2L2, N4BP3, NAA10, NAA15,
NAA16, NAA20, NAA25, NAA30, NAA35, NAA38, NAA40, NAA80, NAB2, NABP1, NABP2, NACA2, NACC1, NACC2, NADK, NADK2, NAE1, NAF1, NAGA, NAGK, NAGLU, NAGPA, NAGS, NAIF1, NALF1,
NAMPT, NANOS3, NANP, NANS, NAP1L4, NAPA, NAPB, NAPEPLD, NAPG, NAPRT, NARF, NARS1, NARS2, NASP, NAT10, NAT14, NAT9, NATD1, NAXD, NAXE, NBAS, NBEAL1, NBEAL2, NBL1, NBN,
NBPF1, NBPF12, NBPF9, NBR1, NCAM2, NCAPD2, NCAPD3, NCAPG, NCAPG2, NCAPH, NCAPH2, NCBP1, NCBP2, NCBP2AS2, NCBP3, NCDN, NCEH1, NCKAP1, NCKAP1L, NCKAP5L, NCKIPSD, NCLN, NCOA1, NCOA2, NCOA3,
NCOA4, NCOA5, NCOA6, NCOA7, NCOR2, NCR3LG1, NCS1, NCSTN, NDC80, NDE1, NDFIP1, NDFIP2, NDOR1, NDRG3, NDRG4, NDST1, NDST2, NDUFA10, NDUFA11, NDUFA12, NDUFA13, NDUFA2, NDUFA3, NDUFA6, NDUFA7,
NDUFA8, NDUFA9, NDUFAB1, NDUFAF1, NDUFAF2, NDUFAF3, NDUFAF4, NDUFAF5, NDUFAF6, NDUFAF7, NDUFAF8, NDUFB1, NDUFB10, NDUFB11, NDUFB2, NDUFB3, NDUFB5, NDUFB6, NDUFB7, NDUFB9, NDUFC1, NDUFC2, NDUFC2-KCTD14, NDUFS1, NDUFS2,
NDUFS3, NDUFS4, NDUFS5, NDUFS6, NDUFS7, NDUFS8, NDUFV1, NDUFV2, NDUFV3, NECAB2, NECAB3, NECAP2, NECTIN1, NECTIN2, NEDD1, NEDD4, NEDD4L, NEDD8, NEDD8-MDP1, NEIL1, NEIL3, NEK1, NEK11, NEK2, NEK4,
NEK5, NEK6, NEK7, NEK8, NELFA, NELFB, NELFCD, NELFE, NEMF, NEMP1, NEMP2, NES, NET1, NETO2, NEU1, NEURL1B, NEURL2, NEURL3, NEURL4, NEXN, NF1, NF2, NFASC, NFAT5, NFATC2,
NFATC2IP, NFATC3, NFE2, NFE2L1, NFE2L2, NFE2L3, NFIA, NFIL3, NFIX, NFKB2, NFKBIA, NFKBIB, NFKBID, NFKBIE, NFKBIL1, NFKBIZ, NFS1, NFU1, NFX1, NFXL1, NFYA, NFYB, NFYC, NGDN, NGEF,
NGLY1, NGRN, NHEJ1, NHERF1, NHERF2, NHLRC1, NHLRC2, NHLRC3, NHLRC4, NHP2, NHSL3, NIBAN1, NIBAN2, NIBAN3, NICOL1, NID1, NIF3L1, NIFK, NINJ1, NINL, NIP7, NIPA2, NIPAL3, NIPBL, NIPSNAP1,
NIPSNAP2, NISCH, NIT1, NIT2, NKAIN1, NKAIN4, NKAP, NKAPD1, NKD1, NKD2, NKIRAS1, NKIRAS2, NKPD1, NKRF, NKTR, NLE1, NLGN2, NLK, NLN, NLRP12, NLRP2, NLRX1, NMB, NMD3, NME1,
NME2, NME3, NME4, NME6, NME9, NMNAT1, NMRAL1, NMRK1, NMT1, NMT2, NMU, NMUR1, NNMT, NOA1, NOB1, NOC2L, NOC3L, NOC4L, NOCT, NOD1, NOL10, NOL11, NOL12, NOL3, NOL4L,
NOL6, NOL7, NOL8, NOL9, NOLC1, NOM1, NOP10, NOP14, NOP16, NOP2, NOP53, NOP58, NOP9, NOPCHAP1, NOS1, NOS3, NOSIP, NOTCH1, NOVA1, NOVA2, NOX5, NOXA1, NOXO1, NPAT, NPC1,
NPC1L1, NPC2, NPDC1, NPEPL1, NPFF, NPFFR1, NPHP1, NPHP3, NPHP4, NPHS1, NPHS2, NPIPB2, NPIPB8, NPL, NPLOC4, NPM1, NPM3, NPNT, NPPB, NPPC, NPR1, NPRL2, NPRL3, NPTXR, NPW,
NQO1, NQO2, NR0B2, NR1D1, NR1D2, NR1H2, NR1H3, NR2C1, NR2C2, NR2C2AP, NR2F1, NR2F2, NR2F6, NR4A1, NR4A2, NR4A3, NR6A1, NRARP, NRAS, NRBF2, NRBP1, NRBP2, NRDC, NRDE2, NRF1,
NRGN, NRIP1, NRIP3, NRL, NRM, NRN1L, NRP2, NRROS, NRSN2, NRTN, NRXN2, NSA2, NSD2, NSD3, NSDHL, NSFL1C, NSG2, NSL1, NSMAF, NSMCE1, NSMCE2, NSMCE3, NSMCE4A, NSMF, NSUN2,
NSUN3, NSUN4, NSUN5, NSUN6, NT5C, NT5C1A, NT5C2, NT5C3A, NT5DC1, NT5DC2, NT5DC3, NTAN1, NTAQ1, NTHL1, NTMT1, NTPCR, NTRK1, NUAK2, NUBP1, NUBP2, NUBPL, NUCB1, NUCB2, NUCKS1, NUCLEOLIN,
NUDCD1, NUDCD2, NUDCD3, NUDT1, NUDT16, NUDT16L1, NUDT17, NUDT18, NUDT19, NUDT22, NUDT3, NUDT4, NUDT4B, NUDT5, NUDT6, NUDT7, NUDT8, NUDT9, NUF2, NUFIP1, NUFIP2, NUMA1, NUMB, NUMBL, NUP107,
NUP133, NUP153, NUP155, NUP188, NUP205, NUP210, NUP214, NUP37, NUP42, NUP43, NUP50, NUP54, NUP58, NUP62, NUP62CL, NUP85, NUP88, NUP93, NUP98, NUPR1, NUS1, NUSAP1, NUTF2, NUTM1, NVL,
NWD1, NXF1, NXN, NXNL2, NXPE3, NXPH3, NXPH4, NXT1, NYAP1, OARD1, OAS3, OAT, OAZ1, OAZ2, OAZ3, OBI1, OBSCN-AS1, OBSL1, OCA2, ODAD1, ODAD4, ODC1, ODR4, OFD1, OGA,
OGDH, OGFOD1, OGFOD2, OGFOD3, OGFR, OGFRL1, OGG1, OGT, OIP5, OLA1, OMA1, ONECUT2, OPA1, OPN3, OPN4, OPRL1, OR1I1, OR51D1, ORAI1, ORAI3, ORC1, ORC2, ORC3, ORC5, ORC6,
ORM1, ORM2, ORMDL1, ORMDL2, ORMDL3, OS9, OSBP, OSBP2, OSBPL11, OSBPL2, OSBPL3, OSBPL5, OSBPL6, OSBPL7, OSBPL8, OSBPL9, OSCAR, OSER1, OSGEP, OSGEPL1, OSGIN1, OSGIN2, OSMR, OSR2, OST4,
OSTC, OSTF1, OTOP2, OTUB2, OTUD1, OTUD3, OTUD4, OTUD5, OTUD6B, OTUD7A, OTUD7B, OTULIN, OTX1, OVCA2, OXA1L, OXCT1, OXLD1, OXNAD1, OXSR1, OXTR, P2RX1, P2RX4, P2RX7, P2RY1, P2RY2,
P2RY6, P3H1, P3H4, P4HA1, P4HA2, P4HB, P4HTM, PA2G4, PAAF1, PAAT, PABIR1, PABIR2, PABIR3, PABPC1, PABPC1L, PABPC4, PABPN1, PACC1, PACRGL, PACS1, PACSIN1, PACSIN2, PACSIN3, PADI1, PAF1,
PAFAH1B1, PAFAH1B2, PAFAH2, PAGR1, PAICS, PAIP1, PAIP2, PAIP2B, PAK1IP1, PAK2, PAK4, PALB2, PALD1, PALM, PALM3, PALS1, PAM, PAN2, PAN3, PANK1, PANK2, PANK3, PANK4, PANO1, PANX1,
PAOX, PAPOLG, PAPSS1, PAPSS2, PAQR3, PAQR4, PAQR8, PARD6A, PARD6B, PARK7, PARL, PARN, PARP1, PARP10, PARP16, PARP2, PARP3, PARP4, PARP6, PARP9, PARPBP, PARVB, PARVG, PASK, PATL1,
PATL2, PATZ1, PAWR, PAX9, PAXBP1, PAXIP1, PAXX, PBK, PBLD, PBOV1, PBRM1, PBX1, PBX2, PBX3, PBX4, PC, PCBD2, PCBP1, PCBP2, PCBP4, PCCA, PCCB, PCDH1, PCDH9, PCDHB10,
PCDHGA12, PCED1A, PCED1B, PCF11, PCGF1, PCGF2, PCGF3, PCGF6, PCID2, PCIF1, PCK1, PCK2, PCLAF, PCM1, PCMT1, PCMTD1, PCMTD2, PCNA, PCNP, PCNT, PCNX1, PCNX3, PCNX4, PCOLCE, PCSK1,
PCSK1N, PCSK4, PCSK7, PCSK9, PCTP, PCYOX1, PCYOX1L, PCYT1A, PCYT2, PDAP1, PDCD1, PDCD10, PDCD11, PDCD2, PDCD2L, PDCD4, PDCD5, PDCD6, PDCD6IP, PDCD7, PDCL, PDCL2, PDCL3, PDE11A, PDE12,
PDE2A, PDE3B, PDE4A, PDE4C, PDE6D, PDE6G, PDE7A, PDE8A, PDE9A, PDF, PDGFB, PDGFC, PDHA1, PDHB, PDHX, PDIA3, PDIA4, PDIA5, PDIK1L, PDK2, PDK3, PDLIM1, PDLIM2, PDLIM5, PDLIM7,
PDPR, PDRG1, PDS5A, PDS5B, PDSS1, PDSS2, PDXK, PDXP, PDZD2, PDZD7, PDZD8, PDZD9, PDZK1, PDZK1IP1, PEA15, PEAK1, PEAK3, PEAR1, PEBP1, PEDS1, PEDS1-UBE2V1, PEF1, PEG10, PEG3, PELI1,
PELI3, PELP1, PEMT, PENK, PEPD, PER1, PER3, PES1, PET100, PET117, PEX1, PEX10, PEX11A, PEX11B, PEX11G, PEX13, PEX14, PEX2, PEX26, PEX3, PEX39, PEX6, PEX7, PF4, PFAS,
PFDN1, PFDN2, PFDN4, PFDN6, PFKFB1, PFKFB2, PFKFB3, PFKFB4, PFKL, PFKM, PFKP, PFN1, PFN4, PGAM1, PGAM5, PGAP2, PGAP4, PGBD1, PGBD2, PGBD4, PGBD5, PGD, PGGHG, PGK1, PGLS,
PGM2, PGM2L1, PGP, PGPEP1, PGRMC1, PGS1, PHACTR2, PHACTR4, PHAF1, PHB2, PHC1, PHC3, PHETA1, PHF1, PHF10, PHF12, PHF13, PHF19, PHF2, PHF20, PHF20L1, PHF21A, PHF23, PHF3, PHF5A,
PHF7, PHF8, PHGDH, PHIP, PHKA2, PHKB, PHKG2, PHLDA1, PHLDA2, PHLDB1, PHLPP1, PHOSPHO1, PHOSPHO2, PHPT1, PHRF1, PHTF1, PHTF2, PHYH, PHYHIP, PHYKPL, PI16, PI4K2A, PI4K2B, PI4KA, PI4KB,
PIAS1, PIAS3, PIAS4, PIBF1, PICALM, PIDD1, PIERCE1, PIERCE2, PIEZO1, PIEZO2, PIF1, PIGA, PIGB, PIGBOS1, PIGC, PIGF, PIGG, PIGH, PIGK, PIGL, PIGM, PIGO, PIGP, PIGQ, PIGT,
PIGV, PIGW, PIGX, PIGY, PIGZ, PIH1D1, PIH1D2, PIK3C2A, PIK3C2B, PIK3CA, PIK3CB, PIK3IP1, PIK3R1, PIK3R2, PIK3R3, PIK3R5, PIKFYVE, PIM1, PIM2, PIM3, PIMREG, PIN1, PINK1, PINLYP, PINX1,
PIP4K2B, PIP4K2C, PIP4P1, PIP4P2, PIP5K1A, PIP5K1B, PIP5KL1, PIPOX, PISD, PITHD1, PITPNA, PITPNC1, PITPNM1, PITPNM2, PITRM1, PITX1, PITX3, PIWIL4, PJA2, PJVK, PKD1, PKD1L2, PKIB, PKIG, PKLR,
PKM, PKMYT1, PKN1, PKN2, PKN3, PKNOX1, PKP2, PKP3, PKP4, PLA2G12A, PLA2G15, PLA2G2C, PLA2G4C, PLA2G4D, PLA2G6, PLAA, PLAAT3, PLAG1, PLAGL1, PLAGL2, PLAU, PLBD2, PLCB2, PLCB3, PLCD1,
PLCD3, PLCG1, PLCG2, PLCL1, PLCXD1, PLCXD2, PLD1, PLD3, PLD6, PLEC, PLEKHA1, PLEKHA2, PLEKHA3, PLEKHA4, PLEKHA6, PLEKHA7, PLEKHA8, PLEKHB1, PLEKHB2, PLEKHF2, PLEKHG2, PLEKHG4, PLEKHG5, PLEKHG6, PLEKHH1,
PLEKHH3, PLEKHJ1, PLEKHM2, PLEKHM3, PLEKHN1, PLEKHO2, PLIN3, PLIN4, PLIN5, PLK2, PLK3, PLK4, PLK5, PLLP, PLOD2, PLOD3, PLP2, PLPBP, PLPP2, PLPP5, PLPP6, PLPPR3, PLRG1, PLS1, PLSCR1,
PLSCR2, PLSCR3, PLSCR4, PLVAP, PLXDC1, PLXNA2, PLXNA3, PLXNA4, PLXNB1, PLXNB3, PLXND1, PM20D2, PMAIP1, PMEL, PMFBP1, PML, PMM1, PMM2, PMPCA, PMPCB, PMS1, PMS2, PMVK, PNCK, PNISR,
PNKD, PNMA1, PNMA8A, PNMT, PNN, PNO1, PNPLA3, PNPLA6, PNPLA7, PNPLA8, PNPO, PNPT1, PNRC1, PNRC2, POC1A, POC1B, POC1B-GALNT4, POC5, PODNL1, PODXL, POFUT1, POFUT2, POFUT3, POFUT4, POGK,
POGLUT1, POGLUT2, POGLUT3, POGZ, POLA1, POLA2, POLB, POLD1, POLD2, POLD3, POLD4, POLDIP2, POLDIP3, POLE, POLE2, POLE3, POLE4, POLG, POLG2, POLH, POLI, POLK, POLL, POLM, POLN,
POLQ, POLR1A, POLR1B, POLR1C, POLR1E, POLR1F, POLR1G, POLR2A, POLR2B, POLR2C, POLR2D, POLR2E, POLR2H, POLR2I, POLR2J, POLR2K, POLR2L, POLR2M, POLR3A, POLR3B, POLR3C, POLR3D, POLR3E, POLR3F, POLR3G,
POLR3GL, POLR3K, POLRMT, POM121, POM121C, POM121L2, POMGNT1, POMGNT2, POMK, POMP, POMT1, POMT2, PON1, PON2, PON3, POP1, POP4, POP5, POP7, POR, PORCN, POT1, POU2F1, POU2F3, POU3F1,
POU3F2, POU4F1, POU6F1, PP2D1, PPA2, PPAN, PPARD, PPARG, PPARGC1B, PPAT, PPCDC, PPCS, PPDPF, PPEF1, PPFIA1, PPFIA3, PPFIA4, PPFIBP2, PPHLN1, PPIA, PPIB, PPIC, PPID, PPIE, PPIF,
PPIG, PPIH, PPIL1, PPIL2, PPIL3, PPIL4, PPIL6, PPIP5K2, PPM1A, PPM1B, PPM1D, PPM1E, PPM1F, PPM1G, PPM1H, PPM1J, PPM1K, PPM1L, PPM1M, PPME1, PPOX, PPP1CA, PPP1CB, PPP1CC, PPP1R11,
PPP1R12A, PPP1R12B, PPP1R12C, PPP1R13B, PPP1R13L, PPP1R14A, PPP1R14B, PPP1R14C, PPP1R15A, PPP1R15B, PPP1R16A, PPP1R18, PPP1R1B, PPP1R2, PPP1R21, PPP1R26, PPP1R35, PPP1R37, PPP1R3B, PPP1R3C, PPP1R3D, PPP1R3E, PPP1R3F, PPP1R3G, PPP1R7,
PPP1R8, PPP1R9B, PPP2CA, PPP2CB, PPP2R1A, PPP2R2A, PPP2R2D, PPP2R3B, PPP2R3C, PPP2R5A, PPP2R5B, PPP2R5C, PPP2R5E, PPP3CB, PPP3CC, PPP3R1, PPP4C, PPP4R1, PPP4R2, PPP4R3A, PPP4R3B, PPP5C, PPP5D1P, PPP6C, PPP6R1,
PPP6R2, PPP6R3, PPRC1, PPT1, PPT2, PPTC7, PPWD1, PQBP1, PRADC1, PRAG1, PRAM1, PRAME, PRC1, PRCC, PRDM1, PRDM10, PRDM13, PRDM15, PRDM16, PRDM4, PRDX1, PRDX2, PRDX5, PRDX6, PREB,
PRELID1, PRELID2, PRELID3A, PRELID3B, PREP, PREPL, PREX1, PRG2, PRH1, PRICKLE1, PRICKLE3, PRICKLE4, PRIM1, PRIMPOL, PRKAA1, PRKAB1, PRKAB2, PRKACA, PRKACB, PRKAR1A, PRKAR1B, PRKAR2A, PRKAR2B, PRKCA, PRKCB,
PRKCE, PRKCG, PRKCI, PRKCQ, PRKCSH, PRKCZ, PRKD2, PRKD3, PRKDC, PRKN, PRKRA, PRKRIP1, PRLH, PRM3, PRMT1, PRMT2, PRMT2IP, PRMT3, PRMT5, PRMT6, PRMT7, PRMT9, PRNP, PRNT, PROC,
PROCA1, PROCR, PROKR1, PRORP, PROS1, PROSER1, PROSER2, PROSER3, PROZ, PRP4K, PRPF18, PRPF19, PRPF3, PRPF31, PRPF38A, PRPF38B, PRPF39, PRPF40A, PRPF40B, PRPF6, PRPF8, PRPS1, PRPSAP1, PRR11, PRR12,
PRR13, PRR14, PRR14L, PRR15L, PRR19, PRR22, PRR25, PRR29, PRR3, PRR35, PRR36, PRR5, PRR7, PRRC1, PRRC2A, PRRC2B, PRRC2C, PRRG2, PRRT1, PRRT2, PRRT3, PRSS16, PRSS21, PRSS22, PRSS27,
PRSS35, PRSS50, PRSS8, PRTFDC1, PRTG, PRUNE1, PRXL2A, PRXL2B, PRXL2C, PSAP, PSAT1, PSCA, PSD, PSD4, PSEN1, PSIP1, PSMA1, PSMA2, PSMA4, PSMA5, PSMA7, PSMB1, PSMB2, PSMB3, PSMB4,
PSMB6, PSMB7, PSMB8, PSMB9, PSMC1, PSMC2, PSMC3, PSMC3IP, PSMC4, PSMC5, PSMC6, PSMD1, PSMD10, PSMD11, PSMD12, PSMD13, PSMD3, PSMD4, PSMD5, PSMD6, PSMD7, PSMD8, PSMD9, PSME1, PSME3,
PSME3IP1, PSME4, PSMF1, PSMG1, PSMG2, PSMG3, PSMG4, PSORS1C1, PSPC1, PSPH, PSRC1, PSTK, PSTPIP2, PTBP1, PTBP2, PTBP3, PTCD1, PTCD2, PTCH2, PTDSS1, PTDSS2, PTEN, PTER, PTGDR2, PTGER1,
PTGER3, PTGER4, PTGES, PTGES2, PTGES3, PTGES3L, PTGFRN, PTGIS, PTGR2, PTGR3, PTHLH, PTK2B, PTK6, PTK7, PTMA, PTOV1, PTP4A2, PTP4A3, PTPA, PTPDC1, PTPMT1, PTPN1, PTPN11, PTPN12, PTPN13,
PTPN18, PTPN23, PTPN3, PTPN4, PTPN6, PTPN7, PTPN9, PTPRA, PTPRCAP, PTPRF, PTPRG, PTPRH, PTPRK, PTPRN, PTPRN2, PTPRS, PTPRU, PTRH2, PTRHD1, PTS, PTTG1IP, PUDP, PUF60, PUM1, PUM2,
PUM3, PURA, PURB, PURG, PUS1, PUS10, PUS7, PUS7L, PUSL1, PVR, PWP1, PWWP2A, PWWP2B, PWWP3A, PXDC1, PXK, PXMP2, PXN, PXT1, PXYLP1, PYCR1, PYCR2, PYCR3, PYGB, PYGL,
PYGO2, PYM1, PYROXD1, PYROXD2, PYURF, PYY, QDPR, QKI, QNG1, QPCTL, QPRT, QRFP, QRICH1, QRSL1, QSER1, QSOX1, QTGAL, QTMAN, QTRT1, R3HCC1, R3HCC1L, R3HDM1, R3HDM2, RAB10, RAB11A,
RAB11B, RAB11FIP1, RAB11FIP2, RAB11FIP3, RAB11FIP5, RAB12, RAB13, RAB18, RAB1A, RAB1B, RAB21, RAB23, RAB24, RAB26, RAB27A, RAB27B, RAB28, RAB2A, RAB2B, RAB30, RAB31, RAB32, RAB33B, RAB34, RAB35,
RAB36, RAB37, RAB39A, RAB39B, RAB3A, RAB3D, RAB3GAP2, RAB3IL1, RAB3IP, RAB40C, RAB42, RAB43, RAB4A, RAB4B, RAB5A, RAB5B, RAB5IF, RAB6A, RAB7A, RAB7B, RAB8A, RAB8B, RAB9A, RABAC1, RABEP1,
RABEP2, RABEPK, RABGAP1, RABGAP1L, RABGEF1, RABGGTA, RABGGTB, RABIF, RABL2A, RABL6, RAC1, RAC2, RAC3, RACK1, RAD18, RAD21, RAD21L1, RAD23A, RAD23B, RAD51, RAD51AP1, RAD51B, RAD51C, RAD51D, RAD52,
RAD54B, RAD54L, RAD9A, RAD9B, RADIL, RAF1, RAG1, RAI1, RAI14, RALA, RALB, RALBP1, RALGAPA1, RALGAPA2, RALGAPB, RALGDS, RALGPS1, RALGPS2, RALY, RAMAC, RAMP1, RAMP3, RAN, RANBP1, RANBP10,
RANBP2, RANBP3, RANBP6, RANBP9, RANGAP1, RAP1A, RAP1B, RAP1GAP, RAP1GDS1, RAP2A, RAP2B, RAP2C, RAPGEF1, RAPGEF2, RAPGEF3, RAPGEF6, RAPH1, RARA, RARS1, RARS2, RASA1, RASA2, RASAL1, RASAL2, RASD1

Transcription factor: ZKSCAN1 (zinc finger with KRAB and SCAN domains 1)
